Organism: Homo sapiens
Source: ChEA3 tissue library, adipose
Content: genes co-expressed with the factor in samples of this tissue

Co-expressed genes (300):
NR4A1 NR4A3 EGR3 BHLHE40 JUNB EGR1 ZNF331 FOSB HBEGF SLC2A3 SIK1 ZFP36 DUSP1 CSRNP1 EGR2 KLF4 NFKBIZ DUSP2 PPP1R15A ATF3 IER2 ASTL FOS PDE4B CH507-42P11.8
C11orf96 PLK3 GPRC5A SOCS3 RP11-288H12.3 LETM2 SNAI1 KDM6B GADD45B JUN SGK1 OSM APOA2 CHD1 CXCL2 CTB-95D12.1 PRMT8 CR1L HES1 ADAMTS1 HIVEP1 BCOR RP11-12A20.7 DRC5 SEMA4A
MCL1 SLC4A5 MYC SERTAD1 ETF1P2 RND1 ADAMTSL2 HNRNPA3P1 LPO C10orf53 C7 FOSL2 GPX6 ACTG1P14 CREM ADAMTS4 TREML2 PPP1R15B HLA-V KRT8P18 UNC13A RP11-415I12.2 TMPRSS13 RP11-34P1.1 RGPD1
AC016831.6 HYDIN COL4A3 CNKSR3 C9orf152 SPATA2P1 RRP12 RP11-597A11.3 FCAR ARID5A SLC17A4 WASF4P AC022182.2 SRF HNRNPA3P16 AC136616.1 TBX20 C2CD3 RP3-393P12.1 NSG1 REL RP11-153I24.5 GATA6 NXPE4 SOX10
IQCJ-SCHIP1 ELL2P1 TAF1L ANKLE1 SLC26A9 PROX1 RP11-391L3.5 PDCD6IPP2 TNS4 PRKCG MUC15 TRIB1 SLC25A25 TTBK1 JMJD6 AC007040.11 USP36 POU3F2 RIOK3P1 GNAO1 RBMY2FP AKR1B10P2 MTHFD2P5 C3orf36 TUBB4AP1
PHB1P10 AC002519.6 FRG2DP SDK2 IGHV3-64 AC002056.3 TRA2B AC009060.1 TYR TUBB8P8 POU2AF1 WNT7A NUCLEOLINP2 SLC34A2 ZNF90 GRHL2 DDX10P2 RP1-261D10.1 HAS1 TSC22D2 ACTG1P9 DPYSL5 RP11-400K9.2 IGHV2-26 SDAD1P2
PMEL TUBBP10 KCNK10 AC016739.2 PGAP1 UBBP3 MAT2A FBXW4P1 RPSAP53 HMGB3P31 FAM180B ACTG1P17 PLEKHD1 SEPHS2P1 RP1-232L22__B.1 MTHFD2P7 LRRC71 KCTD9P2 IRAK1BP1 RP11-457K10.2 PTCHD1 HNRNPA3P4 RP11-325P15.2 AC079248.1 ANAPC10P1
AC009506.2 CHSY1 FKBP1C RP11-252C24.2 KASH5 HNRNPA1L3 ZNF402P SEC14L4 SDC4P FAM8A3P ZSWIM6 RGPD3 PPP1R2P5 RANBP2 COL4A4 RP13-644M16.1 RP11-23F23.3 KCTD9P5 FAR1P1 PLEKHB1 DRC7 CTD-2313D3.1 EXOC3L4 MLANA RP11-814E24.1
KLHL15 MC2R HSPE1P4 MAPRE1P1 POLR2MP1 BRAFP1 RP11-451F20.1 RP11-618N24.1 SUB1P1 PLSCR2 NAP1L1P3 AC005014.5 PCSK7 TESMIN RAD23BP2 PLCXD3 RP11-668G10.2 EIF2S2P3 RP11-745I13.1 HNRNPA3P15 FER1L4 RP11-159H3.1 H3-5 RNF19B H3-3B
POTEKP RP11-30P6.1 RP11-297L17.6 JMJD1C ATP1A3 RP11-613H2.2 MIDN RP6-204F4.2 PLAUR BCRP6 ACTR3P3 CHCHD4P4 CTC-512J14.7 AC005042.2 CDH19 NONOP2 NPM1P2 AHCYP5 ACTBP2 GRK6P1 ENSAP1 AC139143.2 B3GNT2P1 RP11-482L11.1 POTEJ
EIF1P7 PARP1P1 PSMC1P8 PPP2R2C AC005795.1 PPP2R2DP1 DUSP5 RYR2 IGKV2OR2-1 RAB6D MROH7 ACTBL2 RP3-437C15.1 TNPO1P3 BANF1P1 CTD-2350C19.5 ANP32BP1 NTRK1 RPL3P6 AC073610.5 HNRNPA1P46 NUCKS1P1 AC013399.3 CTB-158E9.2 KCNK6
RP11-571E6.1 CH25H RP1-4G17.5 RD3 PEBP1P3 RP11-574M7.2 CTD-3018O17.6 MKRN4P PGM5P2 XPOTP1 KCNH6 ATP2B3 ACTBP11 KRT8P33 EIF1P4 SOD2 RP11-74E24.2 BLOC1S2P1 RPS20P22 ZDHHC20P4 AC007238.1 HOMER1 USP8P1 AC073109.2 VDAC3P1

Transcription factor: NR4A2 (nuclear receptor subfamily 4 group A member 2)
